PMC8272337-41065 2021 190 MOESM9 ESM.xlsx-Target Genes Up CDEmiRNAs-Target Genes
Homo sapiens, Enrichr library Rummagene signatures

Study: PMC8272337
Set type: gene sets mined from supplementary tables of open-access papers
Resource: https://rummagene.com/

Labelled up (31):
ANKDD1A, ANP32B, ASB16, BBX, BCL6, CDK5R1, CEP104, CEP97, CHORDC1, CWC27, CYP1B1, DNAJC1, EPC1, FAM43A, GASK1B, IRF2BP2, KDM5A, LUC7L3, MED13L, MN1, NFKBIA, PCSK5, PFKFB3, PHF6, POM121,
POM121B, POM121C, PPFIBP1, PRPF38B, RAB3GAP1, RB1
